Organism: Homo sapiens
Source: Enrichr library DisGeNET
Set type: genes associated with a disease
Resource: https://www.disgenet.org

Genes (19):
ESCO2 F7 FANCA FANCB FANCC FANCD2 FANCE FGF10 FGFR2 FGFR3 FLNB HOXD13 LMBR1 RBM8A RECQL4 SALL4 SF3B4 TBX3 ZIC3

Set: Absent radius
